Organism: Gallus gallus
Source: Gene Ontology annotations
Aspect: biological process
Evidence codes: IBA biological aspect of ancestor

Genes annotated directly (2):
- ITSN2 (intersectin 2): involved in, IBA
- ITSN1 (intersectin 1): involved in, IBA

GO term: clathrin-dependent synaptic vesicle endocytosis
Clathrin-dependent endocytosis of presynaptic membrane regions comprising synaptic vesicles' membrane constituents. This is a relatively slow process occurring in the range of tens of seconds.
Identifier: GO:0150007
Parent terms: is a intracellular transport; is a synaptic vesicle endocytosis; is a clathrin-dependent endocytosis; is a vesicle-mediated transport in synapse; part of synaptic vesicle recycling via endosome
